Organism: Homo sapiens
Source: Harmonizome dataset GO Biological Process Annotations 2023
Set type: biological process
Association: gene-biological process associations from curated gene annotations
Measurement: association by literature curation

Genes (14):
- APOA1 (apolipoprotein A1)
- APOA2 (apolipoprotein A2)
- LSM8 (LSM8 homolog, U6 small nuclear RNA associated)
- METAP1 (methionyl aminopeptidase 1)
- METAP1D (methionyl aminopeptidase type 1D, mitochondrial)
- METAP2 (methionyl aminopeptidase 2)
- NAA15 (N-alpha-acetyltransferase 15, NatA auxiliary subunit)
- NAA16 (N-alpha-acetyltransferase 16, NatA auxiliary subunit)
- NAA20 (N-alpha-acetyltransferase 20, NatB catalytic subunit)
- NAA25 (N-alpha-acetyltransferase 25, NatB auxiliary subunit)
- NAA30 (N-alpha-acetyltransferase 30, NatC catalytic subunit)
- NAA35 (N-alpha-acetyltransferase 35, NatC auxiliary subunit)
- NAA60 (N-alpha-acetyltransferase 60, NatF catalytic subunit)
- PFDN1 (prefoldin subunit 1)

Gene list: peptidyl-methionine modification
The modification of peptidyl-methionine. (Gene Ontology, GO_0018206)
Link: http://amigo.geneontology.org/amigo/term/GO_0018206
